Relations of Homo sapiens IFNA16 in curated interaction databases, through Pathway Commons

IFNA16 interacts with APP (BioGRID) [PMID 21832049]; BHLHE22 (IntAct) [PMID 33179750]; GRB2 (IntAct) [PMID 8810330]; HGS (IntAct/BioGRID) [PMID 32296183]; HNF4A (IntAct) [PMID 33179750]; IFNA1 (IntAct/BioGRID) [PMID 8810330, 33961781]; IFNA13 (IntAct/BioGRID) [PMID 8810330, 33961781]; IFNA5 (BioGRID) [PMID 33961781]; IFNA7 (BioGRID) [PMID 33961781]; IRX4 (IntAct) [PMID 33179750]; IRX6 (IntAct) [PMID 33179750]; NR1D2 (IntAct) [PMID 33179750]; NR1H4 (IntAct) [PMID 33179750]; NR2C2 (IntAct) [PMID 33179750]; NR2F1 (IntAct) [PMID 33179750]; NR2F2 (IntAct) [PMID 33179750]; NR2F6 (IntAct) [PMID 33179750]; NR5A2 (IntAct) [PMID 33179750]; OLIG1 (IntAct) [PMID 33179750]; PARP2 (IntAct) [PMID 21812934]; PTPN11 (IntAct/BioGRID) [PMID 8810330, 9535915]; RFX4 (IntAct) [PMID 33179750]; RXRG (IntAct) [PMID 33179750]; SMAD4 (IntAct) [PMID 33179750]; TBXT (IntAct) [PMID 33179750].
IFNA16 interacts with TFAP2A (IntAct) [PMID 33179750]; UBR3 (BioGRID) [PMID 33961781].
IFNA16 is in a complex with IFNAR1 (IntAct) [PMID 12040185, 14681455, 15561601, 23046138, 30936491]; IFNAR2 (IntAct) [PMID 12040185, 14681455, 15561601, 23046138, 30936491]; JAK1 (IntAct) [PMID 12040185, 14681455, 15561601, 23046138, 30936491]; TYK2 (IntAct) [PMID 12040185, 14681455, 15561601, 23046138, 30936491].